Organism: Homo sapiens
Source: Harmonizome dataset NURSA Protein-Protein Interactions
Set type: interacting protein
Association: protein-protein associations by co-occurrence of proteins in complexes recovered using IP-MS
Measurement: protein complex by immuno-precipitation followed by mass spectrometry

Genes (9):
NEDD1, TUBGCP3, TUBG1, TUBGCP2, TUBG2, TUBGCP6, TUBGCP5, MZT2B, NME7

Gene list: TUBGCP4
tubulin, gamma complex associated protein 4. This gene encodes a component of the gamma-tubulin ring complex, which is required for microtubule nucleation. In mammalian cells, the protein localizes to centrosomes in association with gamma-tubulin. Crystal structure analysis revealed a structure composed of five helical bundles arranged around conserved hydrophobic cores. An exposed surface area located in the C-terminal domain is essential and sufficient for direct binding to gamma-tubulin. Mutations in this gene that alter microtubule organization are associated with microcephaly and chorioretinopathy. Alternative splicing results in multiple transcript variants. [provided by RefSeq, May 2015] (NCBI Entrez Gene Database, 27229)
Link: http://www.ncbi.nlm.nih.gov/gene/27229
